Gene list: NMCG1
Species: Homo sapiens
Database: Harmonizome dataset CCLE Cell Line Gene Mutation Profiles
Set type: cell line
Association: gene-cell line associations by mutation of gene in cell line
Measurement: gene mutation by hybrid capture sequencing

Genes (85):
AAK1, ABI1, ABL2, ADAM28, ADGRG4, AKAP12, ALPK1, ALS2, ARAF, ASPH, BCR, BRAF, CACNB2, CDK10, CDK11A, CDK11B, CDKN2A, CEP43, CHD9, CHRNA5, CLTCL1, CREB3L2, CSPG4, DAPK2, DYRK1A,
EPHA6, EPHB6, ERCC5, FLI1, FMN2, FMO4, FOXP1, GADD45A, GRIA3, GUCY2C, HDAC2, HIF1A, HNF1A, IGF1R, ILK, IRF4, ITPR2, KAT6B, LATS2, MAF, MAGEB16, MAML3, MAP2K1, MAP3K1, MAP3K14,
MCF2, MCL1, MYH11, MYLK, MYLK3, NCAM1, NEDD9, NPM1, NPR1, NPRL2, NR1H2, PAX3, PCDH15, PCM1, PDE4DIP, PDGFRA, PIK3C2A, PMS1, RECQL4, RIOK2, ROBO2, RPS6KA5, RPS6KB1, RPS6KL1, SSU72,
STAT5A, STK31, TIAM1, TP63, TRIP11, TRPS1, TTN, UBE3B, VEGFC, VPS13B
